GO term: endocytic vesicle
Species: Xenopus tropicalis
Database: Gene Ontology annotations
Description: A membrane-bounded intracellular vesicle formed by invagination of the plasma membrane around an extracellular substance. Endocytic vesicles fuse with early endosomes to deliver the cargo for further sorting.
Identifier: GO:0030139
Synonyms: endocytotic transport vesicle; endocytotic vesicle
Parent terms: is a cytoplasmic vesicle
Child terms with annotated genes: endocytic vesicle membrane (33); clathrin-coated endocytic vesicle (11); phagocytic vesicle (38)
Aspect: cellular component
Evidence codes: IBA biological aspect of ancestor; IEA electronic annotation; ISS sequence or structural similarity

Genes annotated directly (2):
- rab11fip4 (RAB11 family interacting protein 4 (class II)): located in, ISS | is active in, IBA
- vamp4 (vesicle associated membrane protein 4): located in, IEA

Genes annotated directly: is active in, IBA (23):
amn, heatr5b, ehd3, ehd2, arf6, rab11fip4l, rin2, vps9d1, rabgef1, rab20, heatr5a, ehd1, ehd4, gapvd1, myo6, rin3, rab11fip3, plekhg5, LOC100498468, rin1, arf6.2, stam2, LOC100487948

Further genes annotated to more specific terms (48):
ap2a1, ap2a2, ap2b1, ap2m1, ap2s1, appl1, appl2, chrna2, cltc, cltcl1, dnm1, dnm2, inpp5b, inpp5f, lmbrd1, MGC75872, mtor, ocrl, pikfyve, pip4p1, pip4p2, rab10, rab11a, rab11b, rab11b.2,
rab11fip5, rab14, rab22a, rab23, rab31, rab32, rab34, rab38, rab43, rab7a, rab7b, rab8a, rab8b, rab9a, rab9b, slc11a1, slc15a2, slc18a3, slc48a1, snx3, ston1, syt7, vamp7
